CNOT3 (CCR4-NOT transcription complex subunit 3) (part 3 of 4)
Homo sapiens, TFLink, small- and large-scale evidence

Targets, continued:
MRPL3, MRPL30, MRPL32, MRPL33, MRPL34, MRPL36, MRPL37, MRPL38, MRPL39, MRPL4, MRPL40, MRPL42, MRPL43, MRPL45, MRPL46, MRPL47, MRPL48, MRPL49, MRPL50, MRPL51, MRPL52, MRPL53, MRPL55, MRPL57, MRPL58,
MRPL9, MRPS10, MRPS11, MRPS12, MRPS14, MRPS15, MRPS16, MRPS17, MRPS18A, MRPS2, MRPS22, MRPS23, MRPS24, MRPS27, MRPS28, MRPS30, MRPS31, MRPS33, MRPS34, MRPS35, MRPS5, MRPS6, MRPS7, MRPS9, MRRF,
MRS2, MRTFA, MRTFB, MRTO4, MS4A12, MS4A18, MSANTD1, MSANTD2, MSANTD3, MSANTD4, MSC, MSH2, MSH3, MSH5, MSH6, MSI1, MSI2, MSL1, MSL2, MSL3, MSLN, MSLNL, MSMO1, MSMP, MSN,
MSRA, MSRB1, MSRB2, MSRB3, MST1, MST1R, MSTO1, MSX1, MSX2, MT-CO1, MT-CYB, MT-ND1, MT-ND2, MT-ND4, MT-ND4L, MT-ND5, MT-ND6, MT1A, MT1B, MT1E, MT1F, MT1G, MT1H, MT1HL1, MT1M,
MT1X, MT2A, MT3, MTA1, MTA2, MTA3, MTAP, MTARC1, MTARC2, MTCH1, MTCH2, MTCL1, MTCL2, MTCL3, MTCP1, MTDH, MTERF1, MTERF2, MTERF3, MTERF4, MTF1, MTF2, MTFMT, MTFP1, MTFR1,
MTFR1L, MTFR2, MTG1, MTG2, MTHFD1, MTHFD1L, MTHFD2, MTHFD2L, MTHFR, MTHFS, MTHFSD, MTIF2, MTIF3, MTLN, MTM1, MTMR1, MTMR10, MTMR12, MTMR14, MTMR2, MTMR3, MTMR4, MTMR7, MTMR9, MTNAP1,
MTNR1A, MTNR1B, MTO1, MTOR, MTPN, MTR, MTRES1, MTREX, MTRF1L, MTRFR, MTRR, MTSS1, MTSS2, MTTP, MTURN, MTUS1, MTUS2, MTX1, MTX2, MTX3, MUC1, MUC12, MUC2, MUC20, MUC3A,
MUC4, MUC5B, MUC6, MUCL3, MUS81, MUTYH, MVB12A, MVB12B, MVD, MVK, MVP, MX1, MX2, MXD1, MXD3, MXD4, MXI1, MXRA5, MXRA7, MXRA8, MYADM, MYADML2, MYB, MYBBP1A, MYBL1,
MYBL2, MYBPC2, MYBPHL, MYC, MYCBP, MYCBP2, MYCBPAP, MYCL, MYCN, MYD88, MYDGF, MYEF2, MYEOV, MYG1, MYH10, MYH11, MYH14, MYH7B, MYH9, MYL11, MYL12A, MYL12B, MYL3, MYL5, MYL6,
MYL6B, MYL7, MYL9, MYLIP, MYLK, MYLK2, MYMK, MYNN, MYO10, MYO15A, MYO15B, MYO18A, MYO19, MYO1B, MYO1C, MYO1D, MYO1E, MYO1F, MYO3A, MYO5A, MYO5B, MYO5C, MYO6, MYO7A, MYO7B,
MYO9A, MYO9B, MYOCD, MYOD1, MYOM2, MYOM3, MYORG, MYOZ3, MYPOP, MYRF, MYRIP, MYSM1, MYT1L, MYZAP, MZB1, MZF1, MZT1, MZT2A, MZT2B, N4BP1, N4BP2, N4BP2L1, N4BP2L2, N4BP3, NAA10,
NAA15, NAA16, NAA20, NAA30, NAA35, NAA38, NAA40, NAA50, NAA60, NAA80, NAAA, NAALADL1, NAALADL2, NAB1, NAB2, NABP1, NABP2, NACA, NACAD, NACC1, NACC2, NADK, NADK2, NADSYN1, NAE1,
NAF1, NAGA, NAGK, NAGLU, NAGPA, NAGS, NAIF1, NALCN, NALF2, NAMPT, NANOS1, NANOS3, NANP, NANS, NAP1L1, NAP1L3, NAP1L4, NAPA, NAPB, NAPEPLD, NAPG, NAPRT, NAPSA, NARF, NARS1,
NARS2, NAT10, NAT14, NAT16, NAT9, NATD1, NAV1, NAV2, NAXD, NAXE, NBEA, NBEAL1, NBEAL2, NBL1, NBN, NBPF1, NBPF11, NBPF15, NBPF3, NBR1, NCALD, NCAM1, NCAM2, NCAN, NCAPD2,
NCAPD3, NCAPG, NCAPG2, NCAPH, NCAPH2, NCBP1, NCBP2, NCBP2AS2, NCBP3, NCDN, NCEH1, NCF4, NCK1, NCK2, NCKAP1, NCKAP5L, NCKIPSD, NCLN, NCMAP, NCOA1, NCOA2, NCOA3, NCOA4, NCOA6, NCOA7,
NCOR1, NCOR2, NCR3LG1, NCS1, NDC80, NDE1, NDEL1, NDFIP1, NDFIP2, NDN, NDNF, NDOR1, NDRG1, NDRG2, NDRG3, NDRG4, NDST1, NDST2, NDST3, NDUFA10, NDUFA11, NDUFA12, NDUFA13, NDUFA2, NDUFA3,
NDUFA6, NDUFA7, NDUFA8, NDUFAB1, NDUFAF1, NDUFAF2, NDUFAF3, NDUFAF4, NDUFAF5, NDUFAF6, NDUFAF7, NDUFAF8, NDUFB1, NDUFB10, NDUFB11, NDUFB2, NDUFB3, NDUFB5, NDUFB6, NDUFB7, NDUFB8, NDUFB9, NDUFC1, NDUFC2-KCTD14, NDUFS1,
NDUFS2, NDUFS3, NDUFS5, NDUFS7, NDUFS8, NDUFV1, NDUFV2, NDUFV3, NEBL, NECAB1, NECAB2, NECAB3, NECAP1, NECAP2, NECTIN1, NECTIN2, NECTIN3, NECTIN4, NEDD1, NEDD4, NEDD4L, NEFL, NEFM, NEGR1, NEIL1,
NEIL2, NEIL3, NEK1, NEK10, NEK11, NEK2, NEK3, NEK4, NEK5, NEK6, NEK7, NEK8, NEK9, NELFA, NELFB, NELFCD, NELFE, NELL1, NELL2, NEMF, NEMP1, NEMP2, NENF, NEO1, NET1,
NETO1, NETO2, NEU3, NEU4, NEURL1, NEURL1B, NEURL2, NEURL3, NEURL4, NEUROD2, NEUROG1, NEUROG2, NEUROG3, NEXN, NF1, NF2, NFAM1, NFASC, NFAT5, NFATC1, NFATC2, NFATC2IP, NFATC3, NFATC4, NFE2L1,
NFE2L2, NFE2L3, NFIA, NFIB, NFIC, NFIL3, NFIX, NFKB1, NFKB2, NFKBIA, NFKBIB, NFKBID, NFKBIE, NFKBIZ, NFRKB, NFS1, NFU1, NFX1, NFXL1, NFYA, NFYB, NFYC, NGDN, NGEF, NGF,
NGFR, NGLY1, NGRN, NHEJ1, NHERF1, NHERF2, NHLH1, NHLRC1, NHLRC2, NHLRC3, NHLRC4, NHP2, NHS, NHSL1, NHSL3, NIBAN2, NIBAN3, NICN1, NICOL1, NID2, NIF3L1, NIFK, NIM1K, NIN, NINJ1,
NINJ2, NINL, NIP7, NIPA2, NIPAL1, NIPAL2, NIPAL3, NIPAL4, NIPBL, NIPSNAP1, NIPSNAP2, NIPSNAP3A, NIPSNAP3B, NISCH, NIT1, NIT2, NKAIN1, NKAIN2, NKAIN3, NKAIN4, NKAPD1, NKAPL, NKD1, NKD2, NKIRAS1,
NKIRAS2, NKPD1, NKRF, NKTR, NKX1-2, NKX2-1, NKX2-2, NKX2-5, NKX2-6, NKX2-8, NKX3-1, NKX6-1, NKX6-2, NLE1, NLGN1, NLGN2, NLGN3, NLGN4X, NLK, NLN, NLRC3, NLRC5, NLRP1, NLRP14, NLRP2,
NLRP6, NLRX1, NMD3, NME1, NME2, NME3, NME4, NME5, NME6, NME7, NME9, NMNAT1, NMNAT2, NMNAT3, NMRAL1, NMRK1, NMRK2, NMT1, NMT2, NMU, NMUR1, NNAT, NNMT, NNT, NOB1,
NOC2L, NOC3L, NOC4L, NOCT, NOD1, NOD2, NOG, NOL10, NOL11, NOL3, NOL4, NOL4L, NOL6, NOL7, NOL8, NOL9, NOLC1, NOM1, NOMO1, NOMO2, NOMO3, NOP14, NOP16, NOP2, NOP53,
NOP56, NOP58, NOP9, NOPCHAP1, NOS1, NOS1AP, NOS3, NOSIP, NOTCH1, NOTCH2, NOTCH3, NOTCH4, NOTUM, NOVA1, NOVA2, NOX4, NOX5, NOXA1, NOXO1, NPAP1, NPAS1, NPAS2, NPAS3, NPAS4, NPAT,
NPB, NPC1, NPC1L1, NPC2, NPEPL1, NPEPPS, NPFFR1, NPHP1, NPHP3, NPHP4, NPHS1, NPHS2, NPIPB2, NPL, NPLOC4, NPM1, NPM2, NPNT, NPPB, NPPC, NPR1, NPR2, NPR3, NPRL2, NPRL3,
NPSR1, NPTN, NPTX1, NPTX2, NPTXR, NPW, NPY, NPY1R, NPY2R, NPY4R, NPY5R, NQO1, NQO2, NR0B1, NR0B2, NR1D1, NR1D2, NR1H2, NR1H3, NR1I2, NR1I3, NR2C1, NR2C2, NR2E1, NR2F1,
NR2F2, NR2F6, NR3C1, NR3C2, NR4A1, NR4A2, NR4A3, NR5A1, NR5A2, NR6A1, NRARP, NRAS, NRBF2, NRBP1, NRBP2, NRCAM, NRDC, NRDE2, NREP, NRF1, NRG1, NRG2, NRG3, NRG4, NRGN,
NRIP1, NRIP3, NRK, NRL, NRM, NRN1, NRN1L, NRP1, NRP2, NRROS, NRSN1, NRSN2, NRXN1, NRXN2, NRXN3, NSA2, NSD1, NSD2, NSD3, NSDHL, NSFL1C, NSG1, NSG2, NSL1, NSMAF,
NSMCE1, NSMCE2, NSMCE4A, NSMF, NSRP1, NSUN2, NSUN3, NSUN4, NSUN5, NSUN6, NSUN7, NT5C, NT5C1A, NT5C1B, NT5C2, NT5C3A, NT5C3B, NT5DC1, NT5DC2, NT5DC3, NT5DC4, NT5E, NT5M, NTAN1, NTAQ1,
NTF3, NTF4, NTHL1, NTM, NTMT1, NTN1, NTN4, NTN5, NTNG1, NTNG2, NTPCR, NTRK1, NTRK2, NTRK3, NTSR1, NTSR2, NUAK2, NUB1, NUBP1, NUBP2, NUBPL, NUCB1, NUCB2, NUCLEOLIN, NUDC,
NUDCD1, NUDCD2, NUDCD3, NUDT1, NUDT10, NUDT11, NUDT14, NUDT16, NUDT16L1, NUDT17, NUDT18, NUDT2, NUDT21, NUDT22, NUDT4, NUDT4B, NUDT6, NUDT7, NUDT8, NUDT9, NUF2, NUFIP1, NUMA1, NUMB, NUMBL,
NUP133, NUP153, NUP155, NUP160, NUP188, NUP210, NUP210L, NUP214, NUP37, NUP42, NUP43, NUP50, NUP54, NUP58, NUP62, NUP85, NUP88, NUP93, NUP98, NUPR2, NUS1, NUSAP1, NUTF2, NUTM1, NVL,
NWD2, NXF1, NXF3, NXN, NXNL2, NXPE3, NXPH1, NXPH2, NXPH3, NXPH4, NXT1, NXT2, NYAP1, OAF, OARD1, OAS3, OAT, OAZ1, OAZ2, OAZ3, OBI1, OBSCN, OBSCN-AS1, OBSL1, OCA2,
OCC1, OCEL1, OCIAD1, OCLN, OCRL, ODAD1, ODAD2, ODAD3, ODAD4, ODC1, ODF2, ODF2L, ODR4, OFD1, OGA, OGDH, OGDHL, OGFOD1, OGFOD2, OGFOD3, OGFR, OGFRL1, OGG1, OIP5, OLA1,
OLFM1, OLFM2, OLFM3, OLFML2A, OLFML2B, OLIG1, OLIG2, OMA1, OMP, ONECUT1, ONECUT2, OOEP, OPA1, OPA3, OPCML, OPHN1, OPLAH, OPN1LW, OPN3, OPN4, OPRD1, OPRK1, OPRL1, OPRM1, OPTN,
OR2AE1, OR2I1, ORAI1, ORAI2, ORAI3, ORC2, ORC3, ORC4, ORC5, ORC6, ORMDL1, ORMDL3, OS9, OSBP2, OSBPL10, OSBPL11, OSBPL1A, OSBPL2, OSBPL3, OSBPL5, OSBPL6, OSBPL7, OSBPL8, OSBPL9, OSCAR,
OSCP1, OSER1, OSGEP, OSGIN2, OSM, OSMR, OSR1, OSR2, OST4, OSTF1, OSTM1, OTOF, OTOG, OTOP1, OTOP2, OTOP3, OTP, OTUB1, OTUB2, OTUD1, OTUD3, OTUD4, OTUD5, OTUD6B, OTUD7B,
OTULIN, OTULINL, OTX1, OTX2, OVCA2, OVOL1, OVOL2, OVOL3, OXA1L, OXCT1, OXCT2, OXGR1, OXLD1, OXNAD1, OXR1, OXSM, OXSR1, OXT, OXTR, P2RX1, P2RX2, P2RX4, P2RX5, P2RX6, P2RY11,
P2RY2, P2RY6, P3H1, P3H2, P3H3, P3H4, P3R3URF, P3R3URF-PIK3R3, P4HA1, P4HA2, P4HB, P4HTM, PA2G4, PAAF1, PABIR1, PABIR2, PABIR3, PABPC1, PABPC1L, PABPC1L2A, PABPC4, PABPC5, PABPN1, PACC1, PACRG,
PACRGL, PACS1, PACS2, PACSIN1, PACSIN2, PACSIN3, PADI2, PAEP, PAF1, PAFAH1B1, PAFAH1B2, PAFAH1B3, PAFAH2, PAG1, PAGE3, PAGE4, PAH, PAICS, PAIP1, PAIP2, PAK1, PAK1IP1, PAK3, PAK4, PAK5,
PAK6, PALB2, PALD1, PALLD, PALM, PALM2AKAP2, PALM3, PALS1, PALS2, PAM, PAM16, PAMR1, PAN3, PANK1, PANK2, PANK3, PANK4, PANX1, PANX2, PAOX, PAPLN, PAPOLA, PAPOLB, PAPOLG, PAPSS1,
PAPSS2, PAQR3, PAQR4, PAQR5, PAQR6, PAQR8, PAQR9, PARD3, PARD3B, PARD6A, PARD6B, PARD6G, PARG, PARK7, PARL, PARM1, PARN, PARP1, PARP10, PARP11, PARP12, PARP14, PARP15, PARP16, PARP2,
PARP3, PARP4, PARP6, PARP8, PARP9, PARPBP, PARS2, PARVA, PARVB, PARVG, PASD1, PASK, PATJ, PATL1, PATL2, PATZ1, PAWR, PAX1, PAX2, PAX3, PAX4, PAX5, PAX6, PAX7, PAX8,
PAX9, PAXBP1, PAXIP1, PAXX, PBK, PBLD, PBRM1, PBX1, PBX2, PBX3, PBX4, PC, PCBD1, PCBD2, PCBP1, PCBP2, PCBP3, PCBP4, PCCA, PCCB, PCDH1, PCDH10, PCDH15, PCDH17, PCDH19,
PCDH20, PCDH7, PCDH9, PCDHA10, PCDHA11, PCDHA12, PCDHA2, PCDHA5, PCDHAC1, PCDHB2, PCDHB3, PCDHGA8, PCDHGB2, PCDHGB6, PCDHGC4, PCED1A, PCF11, PCGF1, PCGF2, PCGF3, PCGF5, PCGF6, PCID2, PCIF1, PCK1,
PCK2, PCLAF, PCLO, PCM1, PCMT1, PCMTD1, PCMTD2, PCNA, PCNP, PCNT, PCNX1, PCNX2, PCNX3, PCNX4, PCOLCE, PCOLCE2, PCP2, PCP4, PCSK1N, PCSK2, PCSK4, PCSK5, PCSK6, PCSK7, PCTP,
PCYOX1, PCYOX1L, PCYT1A, PCYT2, PDAP1, PDCD1, PDCD10, PDCD11, PDCD2, PDCD2L, PDCD4, PDCD5, PDCD6, PDCD6IP, PDCD7, PDCL, PDCL2, PDCL3, PDE10A, PDE11A, PDE1B, PDE1C, PDE2A, PDE3A, PDE3B,
PDE4A, PDE4B, PDE4C, PDE4D, PDE4DIP, PDE5A, PDE6B, PDE6D, PDE7A, PDE7B, PDE8A, PDE8B, PDE9A, PDF, PDGFA, PDGFB, PDGFC, PDGFD, PDGFRA, PDGFRB, PDHA1, PDHA2, PDHB, PDHX, PDIA2,
PDIA3, PDIA4, PDIA5, PDIA6, PDIK1L, PDK1, PDK2, PDK3, PDK4, PDLIM1, PDLIM2, PDLIM3, PDLIM4, PDLIM5, PDLIM7, PDP1, PDP2, PDPK1, PDPN, PDPR, PDRG1, PDS5A, PDS5B, PDSS1, PDSS2,
PDX1, PDXDC1, PDXK, PDXP, PDZD11, PDZD2, PDZD4, PDZD7, PDZD8, PDZD9, PDZK1IP1, PDZRN3, PDZRN4, PEA15, PEAK1, PEAK3, PEAR1, PEBP4, PECR, PEDS1, PEDS1-UBE2V1, PEF1, PEG10, PEG3, PELI2,
PELI3, PELP1, PEMT, PENK, PEPD, PER1, PER2, PER3, PERM1, PES1, PET100, PET117, PEX1, PEX10, PEX11A, PEX11B, PEX11G, PEX12, PEX13, PEX14, PEX16, PEX19, PEX2, PEX26, PEX3,
PEX39, PEX5, PEX5L, PEX6, PFAS, PFDN2, PFDN4, PFKFB2, PFKFB3, PFKFB4, PFKL, PFKM, PFKP, PFN1, PFN2, PFN3, PFN4, PGAM1, PGAM4, PGAM5, PGAP1, PGAP2, PGAP3, PGAP4, PGAP6,
PGBD1, PGBD2, PGBD3, PGBD4, PGBD5, PGCKA1, PGD, PGF, PGGHG, PGK1, PGLS, PGLYRP1, PGM1, PGM2, PGM2L1, PGM3, PGM5, PGP, PGPEP1, PGPEP1L, PGR, PGRMC1, PGRMC2, PGS1, PHACTR2,
PHACTR3, PHACTR4, PHAF1, PHAX, PHB2, PHC1, PHC2, PHC3, PHETA1, PHETA2, PHF1, PHF10, PHF11, PHF12, PHF13, PHF14, PHF19, PHF2, PHF20, PHF20L1, PHF21A, PHF21B, PHF23, PHF24, PHF3,
PHF5A, PHF6, PHF7, PHF8, PHGR1, PHIP, PHKA1, PHKA2, PHKB, PHKG1, PHKG2, PHLDA1, PHLDA2, PHLDA3, PHLDB1, PHLDB2, PHLDB3, PHLPP1, PHLPP2, PHOSPHO1, PHOSPHO2, PHOX2A, PHPT1, PHRF1, PHTF1,
PHTF2, PHYH, PHYHD1, PHYHIP, PHYHIPL, PHYKPL, PI16, PI4K2B, PI4KA, PI4KB, PIANP, PIAS1, PIAS2, PIAS3, PIAS4, PIBF1, PICALM, PICK1, PID1, PIDD1, PIERCE1, PIERCE2, PIEZO1, PIEZO2, PIF1,
PIGA, PIGC, PIGF, PIGG, PIGH, PIGK, PIGL, PIGM, PIGN, PIGO, PIGP, PIGQ, PIGR, PIGS, PIGT, PIGU, PIGV, PIGW, PIGX, PIGZ, PIH1D1, PIH1D2, PIK3AP1, PIK3C2A, PIK3C2B,
PIK3C3, PIK3CA, PIK3CB, PIK3CD, PIK3IP1, PIK3R1, PIK3R2, PIK3R3, PIK3R5, PIKFYVE, PILRA, PILRB, PIM1, PIM2, PIM3, PIMREG, PIN1, PIN4, PINK1, PINLYP, PINX1, PIP4K2A, PIP4K2B, PIP4K2C, PIP4P1,
PIP4P2, PIP5K1A, PIP5K1B, PIP5K1C, PIP5KL1, PIPOX, PIR, PISD, PITHD1, PITPNA, PITPNB, PITPNC1, PITPNM1, PITPNM2, PITPNM3, PITRM1, PITX1, PITX2, PITX3, PIWIL1, PIWIL2, PIWIL4, PJA1, PJA2, PJVK,
PKD1, PKD1L1, PKD1L2, PKD2, PKD2L2, PKDCC, PKDREJ, PKHD1L1, PKIA, PKIB, PKIG, PKM, PKMYT1, PKN1, PKN2, PKN3, PKNOX1, PKNOX2, PKP1, PKP2, PKP3, PKP4, PLA2G12A, PLA2G15, PLA2G1B,
PLA2G4B, PLA2G4C, PLA2G4D, PLA2G4F, PLA2G6, PLA2G7, PLAA, PLAAT1, PLAAT3, PLAAT4, PLAAT5, PLAC8, PLAC9, PLAG1, PLAGL1, PLAGL2, PLAT, PLAUR, PLB1, PLBD1, PLBD2, PLCB1, PLCB2, PLCB3, PLCB4,
PLCD1, PLCD3, PLCG1, PLCG2, PLCH1, PLCH2, PLCL1, PLCL2, PLCXD1, PLCXD2, PLCZ1, PLD1, PLD2, PLD3, PLD4, PLD5, PLD6, PLEC, PLEK2, PLEKHA1, PLEKHA2, PLEKHA3, PLEKHA4, PLEKHA5, PLEKHA6,
PLEKHA7, PLEKHA8, PLEKHB1, PLEKHB2, PLEKHD1, PLEKHF1, PLEKHF2, PLEKHG1, PLEKHG2, PLEKHG3, PLEKHG4, PLEKHG4B, PLEKHG5, PLEKHG6, PLEKHH1, PLEKHH2, PLEKHH3, PLEKHJ1, PLEKHM1, PLEKHM2, PLEKHM3, PLEKHN1, PLEKHO1, PLEKHO2, PLGRKT,
PLIN1, PLIN2, PLIN3, PLIN4, PLIN5, PLK1, PLK2, PLK3, PLK4, PLK5, PLLP, PLOD1, PLOD2, PLOD3, PLP2, PLPBP, PLPP1, PLPP2, PLPP3, PLPP4, PLPP5, PLPPR1, PLPPR2, PLPPR3, PLPPR5,
PLRG1, PLS1, PLS3, PLSCR1, PLSCR2, PLSCR3, PLSCR4, PLTP, PLVAP, PLXDC1, PLXDC2, PLXNA1, PLXNA2, PLXNA3, PLXNA4, PLXNB1, PLXNB2, PLXNB3, PLXNC1, PLXND1, PM20D2, PMAIP1, PMEL, PMEPA1, PMF1,
PML, PMM2, PMP22, PMPCA, PMPCB, PMS1, PMS2, PNCK, PNKD, PNKP, PNLDC1, PNMA1, PNMA2, PNMA3, PNMA5, PNMA8A, PNMA8B, PNMA8C, PNMT, PNN, PNO1, PNP, PNPLA1, PNPLA2, PNPLA3,
PNPLA4, PNPLA5, PNPLA6, PNPLA7, PNPLA8, PNPO, PNPT1, PNRC1, PNRC2, POC1A, POC1B, POC5, PODN, PODNL1, PODXL, PODXL2, POFUT1, POFUT2, POFUT3, POFUT4, POGK, POGLUT1, POGLUT2, POGLUT3, POGZ,
POLA1, POLA2, POLB, POLD1, POLD2, POLD3, POLD4, POLDIP2, POLDIP3, POLE, POLE2, POLE3, POLE4, POLG, POLG2, POLH, POLI, POLK, POLL, POLM, POLN, POLR1A, POLR1B, POLR1C, POLR1D,
POLR1E, POLR1G, POLR1H, POLR2A, POLR2B, POLR2C, POLR2D, POLR2E, POLR2F, POLR2H, POLR2I, POLR2L, POLR2M, POLR3B, POLR3C, POLR3D, POLR3E, POLR3F, POLR3G, POLR3H, POLR3K, POLRMT, POM121, POM121C, POM121L12,
POM121L2, POMC, POMGNT1, POMGNT2, POMK, POMP, POMT1, POMT2, POMZP3, PON1, PON2, PON3, POP1, POP4, POP5, POP7, POPDC1, POPDC3, POR, PORCN, POT1, POTEC, POTEE, POTEH, POU2AF1,
POU2AF3, POU2F1, POU2F2, POU2F3, POU3F1, POU3F2, POU3F3, POU3F4, POU4F1, POU4F3, POU5F1, POU6F1, PPA1, PPA2, PPAN, PPARA, PPARD, PPARG, PPARGC1B, PPAT, PPCDC, PPCS, PPDPF, PPEF1, PPFIA1,
PPFIA2, PPFIA3, PPFIA4, PPFIBP1, PPFIBP2, PPHLN1, PPIA, PPIB, PPID, PPIE, PPIF, PPIG, PPIH, PPIL2, PPIL3, PPIL4, PPIL6, PPL, PPM1A, PPM1B, PPM1D, PPM1E, PPM1F, PPM1G, PPM1H,
PPM1J, PPM1K, PPM1L, PPM1M, PPM1N, PPME1, PPOX, PPP1CA, PPP1CB, PPP1CC, PPP1R11, PPP1R12A, PPP1R12B, PPP1R12C, PPP1R13B, PPP1R13L, PPP1R14A, PPP1R14B, PPP1R14C, PPP1R15A, PPP1R15B, PPP1R16A, PPP1R16B, PPP1R18, PPP1R1A,
PPP1R1B, PPP1R1C, PPP1R2, PPP1R21, PPP1R26, PPP1R27, PPP1R2B, PPP1R2C, PPP1R35, PPP1R36, PPP1R37, PPP1R3B, PPP1R3C, PPP1R3D, PPP1R3E, PPP1R3F, PPP1R3G, PPP1R42, PPP1R7, PPP1R8, PPP1R9A, PPP1R9B, PPP2CA, PPP2CB, PPP2R1A,
PPP2R1B, PPP2R2A, PPP2R2B, PPP2R2C, PPP2R2D, PPP2R3A, PPP2R3B, PPP2R3C, PPP2R5B, PPP2R5C, PPP2R5D, PPP3CA, PPP3CB, PPP3CC, PPP3R1, PPP3R2, PPP4C, PPP4R1, PPP4R2, PPP4R3A, PPP4R3B, PPP4R4, PPP5C, PPP5D1P, PPP6C,
PPP6R1, PPP6R2, PPP6R3, PPRC1, PPT1, PPT2, PPTC7, PPWD1, PPY, PQBP1, PRADC1, PRAF2, PRAG1, PRAME, PRAP1, PRB2, PRC1, PRCC, PRCD, PRCP, PRDM1, PRDM10, PRDM11, PRDM12, PRDM14,
PRDM15, PRDM16, PRDM2, PRDM4, PRDM5, PRDM6, PRDM8, PRDM9, PRDX1, PRDX2, PRDX3, PRDX4, PRDX5, PRDX6, PREB, PRELID1, PRELID2, PRELID3A, PRELID3B, PREP, PREPL, PREX1, PREX2, PRICKLE1, PRICKLE2,
PRICKLE3, PRICKLE4, PRIM1, PRIMA1, PRIMPOL, PRKAA1, PRKAA2, PRKAB1, PRKAB2, PRKACA, PRKACB, PRKACG, PRKAG1, PRKAG2, PRKAG3, PRKAR1A, PRKAR1B, PRKAR2A, PRKAR2B, PRKCA, PRKCB, PRKCD, PRKCE, PRKCG, PRKCH,
PRKCQ, PRKCSH, PRKCZ, PRKD1, PRKD2, PRKD3, PRKDC, PRKG1, PRKG2, PRKN, PRKRA, PRKRIP1, PRKX, PRLH, PRLHR, PRM1, PRM2, PRMT1, PRMT2, PRMT2IP, PRMT3, PRMT5, PRMT6, PRMT7, PRMT8,
PRMT9, PRND, PRNP, PROC, PROCA1, PROCR, PRODH2, PROK2, PROKR1, PROM1, PRORP, PROS1, PROSER1, PROSER2, PROSER3, PROX1, PROZ, PRP4K, PRPF18, PRPF3, PRPF31, PRPF38B, PRPF39, PRPF4, PRPF40A,
PRPF40B, PRPF6, PRPF8, PRPH, PRPS2, PRPSAP1, PRPSAP2, PRR11, PRR12, PRR13, PRR14, PRR14L, PRR15, PRR16, PRR18, PRR19, PRR22, PRR23A, PRR23C, PRR23E, PRR29, PRR3, PRR34, PRR35, PRR36,
PRR5, PRR5-ARHGAP8, PRR5L, PRR7, PRRC1, PRRC2A, PRRC2B, PRRG1, PRRG3, PRRG4, PRRT1, PRRT1B, PRRT2, PRRT3, PRRT4, PRRX2, PRSS12, PRSS16, PRSS21, PRSS22, PRSS23, PRSS27, PRSS3, PRSS35, PRSS36,
PRSS41, PRSS42P, PRSS45P, PRSS50, PRSS51, PRSS56, PRSS57, PRSS8, PRTFDC1, PRTG, PRUNE1, PRUNE2, PRXL2A, PRXL2B, PRXL2C, PSAP, PSAPL1, PSAT1, PSCA, PSD, PSD2, PSD3, PSD4, PSEN1, PSEN2,
PSENEN, PSIP1, PSKH1, PSKH2, PSMA1, PSMA2, PSMA3, PSMA4, PSMA5, PSMA6, PSMA7, PSMA8, PSMB1, PSMB10, PSMB3, PSMB4, PSMB5, PSMB7, PSMB8, PSMB9, PSMC2, PSMC3, PSMC3IP, PSMC4, PSMC5,
PSMC6, PSMD1, PSMD11, PSMD12, PSMD13, PSMD14, PSMD2, PSMD3, PSMD4, PSMD5, PSMD6, PSMD7, PSMD8, PSMD9, PSME1, PSME2, PSME3, PSME3IP1, PSME4, PSMF1, PSMG1, PSMG2, PSMG3, PSMG4, PSORS1C1,
PSPC1, PSPH, PSRC1, PSTK, PSTPIP1, PSTPIP2, PTAR1, PTBP1, PTBP2, PTBP3, PTCD1, PTCD2, PTCD3, PTCH1, PTCH2, PTCHD1, PTCHD4, PTDSS1, PTDSS2, PTEN, PTER, PTF1A, PTGDR, PTGDS, PTGER1,
PTGER2, PTGER3, PTGER4, PTGES, PTGES2, PTGES3, PTGES3L, PTGFR, PTGFRN, PTGIS, PTGR1, PTGR2, PTGR3, PTGS1, PTGS2, PTH1R, PTH2, PTH2R, PTHLH, PTK2, PTK2B, PTK6, PTK7, PTMA, PTMS,
PTOV1, PTP4A1, PTP4A2, PTP4A3, PTPA, PTPDC1, PTPMT1, PTPN1, PTPN11, PTPN12, PTPN13, PTPN14, PTPN18, PTPN2, PTPN20, PTPN21, PTPN23, PTPN3, PTPN4, PTPN5, PTPN6, PTPN7, PTPN9, PTPRA, PTPRB,
PTPRCAP, PTPRD, PTPRE, PTPRF, PTPRG, PTPRH, PTPRJ, PTPRK, PTPRM, PTPRN, PTPRN2, PTPRO, PTPRR, PTPRS, PTPRT, PTPRU, PTPRZ1, PTRH1, PTRH2, PTRHD1, PTS, PTTG1, PTTG1IP, PUDP, PUF60,
PUM1, PUM2, PURA, PURB, PURG, PUS1, PUS10, PUS3, PUS7, PUS7L, PUSL1, PVALB, PVR, PWP1, PWP2, PWWP2A, PWWP2B, PWWP3A, PXDC1, PXDN, PXDNL, PXK, PXMP2, PXMP4, PXN,
PXT1, PXYLP1, PYCARD, PYCR1, PYCR2, PYCR3, PYDC1, PYGB, PYGL, PYGM, PYGO1, PYGO2, PYM1, PYROXD1, PYROXD2, PYY, QARS1, QDPR, QKI, QNG1, QPCT, QPCTL, QPRT, QRFP, QRFPR,
QRICH1, QRICH2, QRSL1, QSER1, QSOX1, QSOX2, QTGAL, QTRT1, QTRT2, R3HCC1, R3HCC1L, R3HDM1, R3HDM2, R3HDM4, R3HDML, RAB10, RAB11A, RAB11B, RAB11FIP1, RAB11FIP2, RAB11FIP3, RAB11FIP4, RAB11FIP5, RAB12, RAB14,
RAB15, RAB17, RAB18, RAB19, RAB1A, RAB1B, RAB20, RAB21, RAB22A, RAB23, RAB24, RAB26, RAB27A, RAB27B, RAB28, RAB29, RAB2A, RAB2B, RAB30, RAB31, RAB32, RAB33B, RAB34, RAB35, RAB36,
RAB37, RAB39A, RAB3A, RAB3C, RAB3D, RAB3GAP1, RAB3GAP2, RAB3IL1, RAB3IP, RAB40AL, RAB40B, RAB40C, RAB41, RAB42, RAB43, RAB44, RAB4A, RAB4B, RAB5A, RAB5B, RAB5C, RAB5IF, RAB6A, RAB6B, RAB6C,
RAB6D, RAB7A, RAB7B, RAB8A, RAB8B, RAB9A, RAB9B, RABAC1, RABEP1, RABEP2, RABEPK, RABGAP1, RABGAP1L, RABGEF1, RABGGTA, RABIF, RABL2A, RABL2B, RABL3, RABL6, RAC1, RAC2, RAC3, RACGAP1, RACK1,
RAD1, RAD17, RAD18, RAD21, RAD21L1, RAD23A, RAD23B, RAD50, RAD51, RAD51AP2, RAD51B, RAD51C, RAD51D, RAD52, RAD54B, RAD54L, RAD9A, RAD9B, RADIL, RADX, RAE1, RAET1G, RAET1L, RAF1, RAG1,
RAI1, RAI14, RAI2, RALA, RALB, RALBP1, RALGAPA1, RALGAPA2, RALGAPB, RALGDS, RALGPS1, RALGPS2, RALY, RALYL, RAMP1, RAMP2, RAMP3, RAN, RANBP1, RANBP10, RANBP2, RANBP3, RANBP6, RANBP9, RANGAP1,
RANGRF, RAP1A, RAP1B, RAP1GAP, RAP1GAP2, RAP1GDS1, RAP2A, RAP2B, RAP2C, RAPGEF1, RAPGEF2, RAPGEF3, RAPGEF4, RAPGEF5, RAPGEF6, RAPGEFL1, RAPH1, RAPSN, RARA, RARG, RARRES1, RARRES2, RARS1, RARS2, RASA1,
RASA2, RASA3, RASA4, RASA4B, RASAL1, RASAL2, RASAL3, RASD1, RASD2, RASGEF1A, RASGEF1B, RASGEF1C, RASGRF1, RASGRF2, RASGRP1, RASGRP2, RASGRP4, RASIP1, RASL10A, RASL10B, RASL11A, RASL11B, RASL12, RASSF1, RASSF10,
RASSF2, RASSF3, RASSF4, RASSF5, RASSF6, RASSF7, RASSF8, RAVER1, RAVER2, RAX, RAX2, RB1, RB1CC1, RBBP4, RBBP5, RBBP6, RBBP7, RBBP8, RBBP8NL, RBBP9, RBCK1, RBFA, RBFOX1, RBFOX2, RBFOX3,
RBIS, RBKS, RBL1, RBL2, RBM10, RBM11, RBM12, RBM12B, RBM14, RBM15, RBM15B, RBM17, RBM18, RBM19, RBM20, RBM22, RBM23, RBM24, RBM25, RBM26, RBM27, RBM28, RBM3, RBM33, RBM34,
RBM38, RBM39, RBM4, RBM42, RBM44, RBM45, RBM46, RBM47, RBM48, RBM4B, RBM5, RBM6, RBM7, RBMS1, RBMS3, RBMX, RBMX2, RBMXL1, RBMXL2, RBP1, RBP4, RBP5, RBP7, RBPJ, RBPJL,
RBPMS, RBPMS2, RBSN, RBX1, RC3H1, RC3H2, RCAN1, RCAN2, RCAN3, RCBTB1, RCBTB2, RCC1, RCC1L, RCC2, RCCD1, RCE1, RCHY1, RCL1, RCN1, RCN2, RCN3, RCOR1, RCOR3, RCSD1, RDH10,
RDH13, RDM1, RDX, REC114, REC8, RECK, RECQL, RECQL4, RECQL5, REEP1, REEP2, REEP3, REEP4, REEP5, REEP6, REL, RELA, RELB, RELL1, RELL2, RELN, RELT, REM1, REM2, REN,
RENBP, REPIN1, REPS1, REPS2, RER1, RERE, RERG, RESF1, RESP18, REST, RET, RETREG1, RETREG2, RETREG3, RETSAT, REV1, REV3L, REX1BD, REXO1, REXO2, REXO4, REXO5, RFC1, RFC2, RFC4,
RFC5, RFESD, RFFL, RFK, RFLNA, RFLNB, RFNG, RFPL2, RFT1, RFTN1, RFWD3, RFX1, RFX2, RFX3, RFX4, RFX5, RFX6, RFX7, RFX8, RFXANK, RFXAP, RGCC, RGL1, RGL2, RGL3,
RGMA, RGMB, RGP1, RGPD1, RGPD3, RGPD4, RGPD8, RGR, RGS10, RGS11, RGS12, RGS14, RGS16, RGS17, RGS19, RGS2, RGS20, RGS22, RGS3, RGS5, RGS6, RGS7, RGS8, RGS9, RGS9BP,
RHBDD1, RHBDD2, RHBDD3, RHBDF1, RHBDF2, RHBDL1, RHBDL2, RHBDL3, RHBG, RHCE, RHCG, RHEB, RHEBL1, RHNO1, RHOA, RHOB, RHOBTB1, RHOBTB2, RHOBTB3, RHOC, RHOD, RHOF, RHOG, RHOQ, RHOT1,
RHOT2, RHOV, RHPN1, RHPN2, RIBC1, RIBC2, RIC1, RIC3, RIC8A, RIC8B, RICTOR, RIDA, RIGI, RIIAD1, RILP, RILPL1, RILPL2, RIMKLA, RIMKLB, RIMOC1, RIMS1, RIMS2, RIMS3, RIMS4, RIN1,
RIN2, RIN3, RING1, RINL, RINT1, RIOK1, RIOK3, RIOX1, RIOX2, RIPK1, RIPK2, RIPOR1, RIPOR2, RIPOR3, RIPPLY2, RIPPLY3, RIT1, RITA1, RLF, RLIG1, RLIM, RLN3, RMC1, RMDN1, RMDN2,
RMDN3, RMI1, RMI2, RMND1, RMND5A, RMND5B, RMP64, RNASE11, RNASE4, RNASEH1, RNASEH2A, RNASEH2B, RNASEH2C, RNASEK, RNASEK-C17orf49, RNASET2, RND2, RND3, RNF10, RNF103, RNF11, RNF111, RNF113A, RNF113B, RNF114,
RNF115, RNF122, RNF123, RNF126, RNF13, RNF135, RNF138, RNF14, RNF141, RNF144A, RNF144B, RNF145, RNF146, RNF149, RNF150, RNF152, RNF157, RNF166, RNF167, RNF168, RNF169, RNF17, RNF170, RNF175, RNF180,
RNF181, RNF182, RNF183, RNF187, RNF19A, RNF19B, RNF2, RNF207, RNF208, RNF212, RNF213, RNF214, RNF215, RNF216, RNF217, RNF220, RNF224, RNF225, RNF227, RNF24, RNF25, RNF31, RNF32, RNF38, RNF39,
RNF4, RNF40, RNF41, RNF43, RNF44, RNF5, RNF6, RNF7, RNF8, RNFT1, RNFT2, RNGTT, RNH1, RNLS, RNMT, RNPC3, RNPEP, RNPEPL1, RNPS1, RO60, ROBO1, ROBO2, ROBO3, ROBO4, ROCK1,
ROCK2, ROGDI, ROM1, ROMO1, ROPN1L, ROR1, ROR2, RORA, RORB, RORC, RP2, RP9, RPA1, RPA3, RPAIN, RPAP1, RPAP2, RPAP3, RPE, RPF2, RPGR, RPGRIP1, RPGRIP1L, RPH3A, RPH3AL,
RPIA, RPL10, RPL10A, RPL10L, RPL11, RPL12, RPL13, RPL13A, RPL14, RPL15, RPL17, RPL17-C18orf32, RPL18, RPL18A, RPL19, RPL21, RPL22, RPL22L1, RPL23, RPL23A, RPL26, RPL26L1, RPL27, RPL27A, RPL28,
RPL29, RPL3, RPL31, RPL35, RPL36, RPL36AL, RPL37, RPL37A, RPL39, RPL39L, RPL3L, RPL4, RPL5, RPL6, RPL7, RPL7A, RPL8, RPL9, RPLP0, RPLP1, RPLP2, RPN1, RPN2, RPP14, RPP21,
RPP25, RPP25L, RPP30, RPP38, RPP40, RPRD1A, RPRD1B, RPRD2, RPRM, RPS10, RPS10-NUDT3, RPS11, RPS12, RPS13, RPS14, RPS15, RPS15A, RPS16, RPS17, RPS18, RPS19, RPS19BP1, RPS2, RPS20, RPS21,
RPS23, RPS24, RPS25, RPS27A, RPS27L, RPS28, RPS29, RPS3, RPS3A, RPS4X, RPS5, RPS6, RPS6KA1, RPS6KA2, RPS6KA3, RPS6KA4, RPS6KA5, RPS6KA6, RPS6KB2, RPS6KC1, RPS6KL1, RPS7, RPS8, RPSA, RPTOR,
RPUSD1, RPUSD3, RPUSD4, RRAD, RRAGA, RRAGB, RRAGC, RRAGD, RRAS, RRAS2, RRBP1, RREB1, RRM1, RRM2, RRM2B, RRN3, RRP1, RRP12, RRP15, RRP1B, RRP36, RRP7A, RRP8, RRP9, RRS1,
RSAD1, RSAD2, RSBN1, RSBN1L, RSF1, RSL1D1, RSL24D1, RSPH1, RSPH10B, RSPH10B2, RSPH14, RSPH3, RSPH6A, RSPH9, RSPO1, RSPO2, RSPO3, RSPO4, RSPRY1, RSRC1, RSRC2, RSRP1, RSU1, RTBDN, RTCA,
RTCB, RTEL1, RTEL1-TNFRSF6B, RTF1, RTF2, RTKN, RTKN2, RTL10, RTL5, RTL8A, RTL8B, RTL8C, RTN1, RTN2, RTN3, RTN4, RTN4IP1, RTN4R, RTN4RL1, RTN4RL2, RTP4, RTP5, RTRAF, RTTN, RUBCN,
RUBCNL, RUFY1, RUFY2, RUFY3, RUFY4, RUMY1, RUNDC1, RUNDC3A, RUNDC3B, RUNX1, RUNX1T1, RUNX2, RUNX3, RUSC1, RUSC2, RUSF1, RUVBL1, RUVBL2, RWDD1, RWDD2A, RWDD2B, RWDD3, RWDD4, RXFP3, RXRA,
RXRB, RXRG, RXYLT1, RYBP, RYK, RYR1, RYR2, RYR3, S100A1, S100A10, S100A11, S100A13, S100A14, S100A16, S100A2, S100A4, S100A5, S100A6, S100B, S100PBP, S100Z, S1PR1, S1PR2, S1PR3, S1PR5,
SAAL1, SAC3D1, SACK1A, SACK1B, SACK1C, SACK1D, SACK1E, SACK1F, SACK1G, SACK1H, SACM1L, SACS, SAE1, SAFB, SAFB2, SALL1, SALL2, SALL3, SALL4, SAMD11, SAMD12, SAMD13, SAMD14, SAMD15, SAMD3,
SAMD4A, SAMD4B, SAMD5, SAMD8, SAMHD1, SAMM50, SAMTOR, SANBR, SAP130, SAP18, SAP25, SAP30BP, SAP30L, SAPCD2, SAR1A, SAR1B, SARAF, SARDH, SARM1, SARS1, SARS2, SART1, SART3, SASH1, SAT1,
SAT2, SATB1, SATB2, SAV1, SAXO1, SAXO2, SAXO4, SAXO5, SAXO6, SAYSD1, SBDS, SBF1, SBF2, SBK1, SBK2, SBK3, SBNO1, SBNO2, SBSPON, SC5D, SCAF1, SCAF11, SCAF4, SCAF8, SCAI,
SCAMP1, SCAMP2, SCAMP3, SCAMP4, SCAMP5, SCAND1, SCAND3, SCAP, SCAPER, SCARA3, SCARB1, SCARB2, SCARF1, SCD, SCD5, SCFD1, SCFD2, SCGB3A1, SCGN, SCHIP1, SCLT1, SCLY, SCMH1, SCML1, SCML2,
SCN11A, SCN1B, SCN3B, SCN4A, SCN4B, SCN5A, SCN8A, SCN9A, SCNN1A, SCNN1B, SCNN1D, SCNN1G, SCO1, SCO2, SCP2, SCPEP1, SCRIB, SCRN1, SCRN2, SCRN3, SCRT1, SCRT2, SCTR, SCUBE1, SCUBE2,
SCUBE3, SCX, SCYL1, SCYL2, SDC1, SDC2, SDC3, SDC4, SDCBP, SDCCAG8, SDE2, SDF2, SDF2L1, SDF4, SDHA, SDHAF1, SDHAF2, SDHAF3, SDHAF4, SDHB, SDHC, SDHD, SDK1, SDK2, SDR16C5,
SDR39U1, SDR42E1, SDSL, SEC11A, SEC11C, SEC13, SEC14L1, SEC14L2, SEC14L4, SEC14L5, SEC16A, SEC22A, SEC22B, SEC22C, SEC23A, SEC23B, SEC23IP, SEC24A, SEC24B, SEC24C, SEC24D, SEC31A, SEC31B, SEC61A1, SEC61A2,
SEC61B, SEC61G, SEC62, SEC63, SECISBP2, SECISBP2L, SECTM1, SEH1L, SEL1L, SEL1L2, SEL1L3, SELENBP1, SELENOF, SELENOH, SELENOI, SELENOK, SELENOM, SELENON, SELENOO, SELENOS, SELENOT, SELENOV, SELENOW, SEMA3B, SEMA3C,
SEMA3D, SEMA3F, SEMA3G, SEMA4A, SEMA4B, SEMA4C, SEMA4D, SEMA4F, SEMA4G, SEMA5A, SEMA5B, SEMA6A, SEMA6B, SEMA6C, SEMA6D, SEMA7A, SENP1, SENP2, SENP3, SENP5, SENP6, SENP8, SEPHS1, SEPSECS, SEPTIN1,
SEPTIN10, SEPTIN11, SEPTIN2, SEPTIN3, SEPTIN4, SEPTIN5, SEPTIN6, SEPTIN7, SEPTIN8, SEPTIN9, SERAC1, SERBP1, SERF2, SERGEF, SERHL2, SERINC1, SERINC2, SERINC3, SERINC4, SERINC5, SERP1, SERP2, SERPINA1, SERPINA5, SERPINB1,
SERPINB5, SERPINB6, SERPINB8, SERPINB9, SERPINE1, SERPINE2, SERPINF1, SERPING1, SERPINH1, SERPINI1, SERTAD1, SERTAD2, SERTAD3, SERTAD4, SESN1, SESN2, SESN3, SESTD1, SET, SETBP1, SETD1A, SETD1B, SETD2, SETD3, SETD4,
SETD5, SETD6, SETD7, SETD9, SETDB1, SETDB2, SETMAR, SETX, SEZ6, SEZ6L, SEZ6L2, SF1, SF3A1, SF3A2, SF3A3, SF3B1, SF3B2, SF3B3, SF3B4, SF3B6, SFI1, SFMBT1, SFR1, SFRP2, SFRP4,
SFRP5, SFSWAP, SFT2D1, SFT2D2, SFTA2, SFTA3, SFTPB, SFTPC, SFTPD, SFXN1, SFXN2, SFXN3, SFXN4, SFXN5, SGCA, SGCB, SGCE, SGIP1, SGK1, SGK2, SGK3, SGMS1, SGMS2, SGO1, SGO2,
SGPL1, SGSH, SGSM1, SGSM2, SGSM3, SGTA, SGTB, SH2B1, SH2B2, SH2B3, SH2D2A, SH2D3A, SH2D3C, SH2D4A, SH2D4B, SH2D5, SH2D6, SH2D7, SH3BGR, SH3BGRL2, SH3BGRL3, SH3BP1, SH3BP2, SH3BP4, SH3BP5,
SH3BP5L, SH3GL1, SH3GL2, SH3GL3, SH3GLB1, SH3GLB2, SH3KBP1, SH3PXD2A, SH3PXD2B, SH3RF1, SH3RF2, SH3RF3, SH3TC1, SH3TC2, SH3YL1, SHANK1, SHANK2, SHANK3, SHARPIN, SHB, SHBG, SHC1, SHC2, SHC4, SHCBP1,
SHCBP1L, SHE, SHF, SHFL, SHH, SHISA2, SHISA3, SHISA4, SHISA5, SHISA6, SHISA7, SHISA9, SHISAL1, SHISAL2A, SHISAL2B, SHKBP1, SHLD2, SHLD3, SHMT1, SHMT2, SHOC1, SHOC2, SHOX, SHOX2, SHPK,
SHPRH, SHQ1, SHROOM1, SHROOM2, SHROOM3, SHROOM4, SHTN1, SIAE, SIAH1, SIDT1, SIDT2, SIGIRR, SIGLEC1, SIGLEC11, SIGLEC15, SIGLEC6, SIGLECL1, SIGMAR1, SIK2, SIK3, SIKE1, SIL1, SIM1, SIM2, SIMC1
